Organism: Danio rerio
Source: Alliance of Genome Resources disease annotations
Evidence codes: IEA electronic annotation

Associated genes (1):
- hhat (hedgehog acyltransferase): implicated via orthology, IEA based on HHAT (Hsa)

Disease: chondrodysplasia-pseudohermaphroditism syndrome
A syndrome characterized by the clinical features of 46,XY complete gonadal dysgenesis in association with severe dwarfism with generalized chondrodysplasia.
Identifier: DOID:0060644
Synonyms: chondrodysplasia-disorder of sex development syndrome; chondrodysplasia pseudohermaphrodism syndrome; HHAT-RELATED CONDITION; Nivelon-Nivelon-Mabille syndrome; NNMS; pseudohermaphrodism and chondrodysplasia
Parent terms: is a syndrome; is a osteochondrodysplasia; is a 46, XY Disorders of Sex Development
